mTOR signaling pathway
Homo sapiens, miEAA, miRPathDB KEGG mature

microRNAs (64):
- hsa-miR-1-5p
- hsa-miR-101-3p
- hsa-miR-105-5p
- hsa-miR-106a-5p
- hsa-miR-107
- hsa-miR-125a-5p
- hsa-miR-125b-5p
- hsa-miR-126-3p
- hsa-miR-1268a
- hsa-miR-1268b
- hsa-miR-128-3p
- hsa-miR-1298-5p
- hsa-miR-138-5p
- hsa-miR-142-5p
- hsa-miR-143-3p
- hsa-miR-145-5p
- hsa-miR-152-3p
- hsa-miR-155-5p
- hsa-miR-15b-5p
- hsa-miR-17-5p
- hsa-miR-184
- hsa-miR-195-5p
- hsa-miR-196b-5p
- hsa-miR-199a-3p
- hsa-miR-199a-5p
- hsa-miR-19a-3p
- hsa-miR-200b-3p
- hsa-miR-200c-3p
- hsa-miR-200c-5p
- hsa-miR-203a-3p
- hsa-miR-21-5p
- hsa-miR-22-3p
- hsa-miR-27a-3p
- hsa-miR-299-3p
- hsa-miR-29a-3p
- hsa-miR-29b-3p
- hsa-miR-29c-3p
- hsa-miR-34a-5p
- hsa-miR-378a-3p
- hsa-miR-378b
- hsa-miR-378d
- hsa-miR-378e
- hsa-miR-378f
- hsa-miR-378h
- hsa-miR-378i
- hsa-miR-3927-5p
- hsa-miR-422a
- hsa-miR-424-5p
- hsa-miR-429
- hsa-miR-448
- hsa-miR-451a
- hsa-miR-494-3p
- hsa-miR-497-5p
- hsa-miR-5006-5p
- hsa-miR-503-5p
- hsa-miR-518c-3p
- hsa-miR-550a-3p
- hsa-miR-585-3p
- hsa-miR-625-3p
- hsa-miR-638
- hsa-miR-7-5p
- hsa-miR-718
- hsa-miR-744-5p
- hsa-miR-9-3p
